# nhr-25 (Nuclear hormone receptor family member nhr-25)

Organism: Caenorhabditis elegans
Source: TFLink, small- and large-scale evidence

Targets (1828):
aagr-3, aak-2, aakg-1, aakg-5, aars-1, aars-2, aass-1, aat-3, abcf-2, abcf-3, abhd-5.2, abl-1, abtm-1, acdh-9, acer-1, acin-1, acl-1, acl-14, acl-2, aco-1, aco-2, acox-3, acr-7, acs-1, acs-12,
acs-13, acs-19, acs-2, act-1, act-2, act-3, acy-3, adh-1, adk-1, adm-2, adr-1, adt-1, adt-2, affl-2, afmd-2, agef-1, agmo-1, agt-2, ahcy-1, ahsa-1, ain-1, aip-1, aipl-1, air-2, ajm-1,
aka-1, akap-1, akap-17A, akir-1, akt-2, alfa-1, alg-1, alg-2, alg-5, algn-10, algn-14, algn-5, algn-6, alh-1, alh-10, alh-13, alh-3, alh-9, allo-1, aly-2, ama-1, aman-2, amx-3, anc-1, ani-1,
anmt-2, ant-1.1, apa-2, apb-1, apl-1, apr-1, aps-1, aps-3, arf-1, ari-1.4, ari-2, arid-1, arp-11, arrd-19, arv-1, arx-2, arx-3, arx-6, asb-2, asg-2, ash-2, atad-3, atf-4, atf-6, atf-7,
atf-8, atfs-1, atg-16.1, atg-16.2, atg-18, atg-9, atg9, atgl-1, athp-1, atm-1, atp-1, atp-2, atp-3, atp-4, atp-5, atrn-1, attf-2, attf-3, atx-2, baf-1, bag-1, bath-36, bath-42, bca-1, bcl-7,
bec-1, bet-2, bgal-1, bir-1, bir-2, bli-6, bmy-1, brc-1, bre-4, btbd-10, btf-1, bub-1, bus-19, C51G7.5, calf-1, calu-2, cap-1, cap-2, car-1, cas-1, cash-1, cav-2, cbl-1, cbp-1, ccar-1,
ccch-1, ccch-3, ccdc-47, ccf-1, ccnk-1, ccpp-6, cct-1, cct-2, cct-5, cct-6, cct-7, cct-8, ccz-1, cdc-14, cdc-48.1, cdc-6, cdc-73, cdh-10, cdh-3, cdk-1, cdk-11.2, cdk-2, cdk-4, cdk-5, cdk-7,
cdk-9, cdkr-3, cdl-1, cdo-1, cdr-7, cdt-1, cebp-1, cebp-2, cec-5, ceclc-5, ced-5, cee-1, ceh-100, ceh-13, ceh-20, ceh-38, cel-1, cept-1, cept-2, cest-5.1, cfim-1, cgef-1, cgh-1, chaf-2, chat-1,
chc-1, chd-7, che-10, che-14, chil-24, chin-1, chk-1, chmp-7, chst-1, cids-2, cJTB-like, ckb-4, cku-80, clc-2, clec-104, clec-126, clec-57, clec-87, clh-5, clh-6, clic-1, clip-1, clp-4, clpp-1, cls-2,
clsp-1, clu-1, cnk-1, cnnm-2, cnp-3, cnt-1, coa-3, coa-4, coa-5, cogc-2, cogc-4, coh-1, col-10, col-103, col-104, col-107, col-111, col-117, col-12, col-144, col-145, col-146, col-147, col-160, col-161,
col-166, col-167, col-185, col-2, col-38, col-42, col-54, col-71, col-72, col-77, col-93, col-94, copa-1, copb-2, copd-1, copz-1, coq-1, coq-3, cox-10, cox-14, cox-4, cox-5A, cox-5B, cox-6A, cox-6B,
cox-6C, cpd-1, cpf-1, cpf-2, cpn-1, cpn-3, cpsf-1, cpsf-4, cpt-2, cpz-2, crh-1, crh-2, cri-2, crn-1, crn-4, crt-1, csb-1, csc-1, csn-1, csn-5, ctc-2, ctf-4, ctg-1, cts-1, cul-2,
cul-3, cul-4, cup-14, cup-2, cutl-25, cyb-1, cyc-1, cyc-2.1, cye-1, cyk-3, cyk-4, cyl-1, cyld-1, cyn-1, cyn-10, cyn-3, cyn-4, cyn-5, cyn-6, cyn-7, cyp-13A2, cyp-13A5, cyp-32A1, cyp-33A1, cyp-33C6,
cyp-33C7, czw-1, dac-1, dad-1, daf-10, daf-15, daf-16, daf-19, daf-31, dao-3, dao-5, dbt-1, dcn-1, dcp-66, ddp-1, ddx-15, ddx-17, dgk-2, dhhc-14, dhhc-4, dhhc-7, dhs-11, dhs-2, dhs-25, dhs-27,
dhs-29, dhs-9, din-1, disl-2, dlc-1, dld-1, dli-1, dlst-1, dna-2, dnc-1, dnc-2, dnj-11, dnj-12, dnj-13, dnj-14, dnj-19, dnj-20, dnj-22, dnj-28, dnj-9, dnsn-1, dot-1.1, dpf-3, dph-2, dpl-1,
dpm-3, dpy-20, dpy-22, dpy-23, dpy-26, dpy-27, dpy-30, dpyd-1, drap-1, drr-2, dscc-1, dsh-2, dsl-5, dsl-7, dtmk-1, duxl-1, dvc-1, dyf-2, dyn-1, dys-1, eaf-1, ears-2, eas-1, ech-5, ect-2,
edc-4, eea-1, eef-1A.1, eef-1B.1, eef-1B.2, eef-1G, eef-2, eel-1, efl-1, efl-3, egg-5, egl-27, egl-30, egl-4, ego-1, ego-2, ehbp-1, eif-1, eif-1.A, eif-2Bbeta, eif-2Bdelta, eif-2Bepsilon, eif-2Bgamma, eif-2gamma, eif-3.B,
eif-3.C, eif-3.D, eif-3.E, eif-3.G, eif-3.H, eif-3.I, eif-3.J, eif-6, ekl-1, ekl-4, ekl-5, elb-1, elo-1, elt-1, elt-3, emb-1, emb-27, emb-5, emc-6, emr-1, enpl-1, ent-2, ent-6, enu-3.1, eor-1,
eor-2, epc-1, epg-6, epg-7, epg-8, epg-9, epn-1, erfa-1, erfa-3, ergi-3, erh-1, erm-1, ess-2, ethe-1, ets-6, evl-14, exc-15, exo-1, exo-3, exoc-7, exoc-8, exos-4.1, exos-8, exos-9, fah-1,
fahd-1, fan-1, farl-11, fars-1, fat-3, fat-6, fau-1, fbxa-3, fbxa-72, fbxa-90, fbxb-58, fbxb-72, fbxb-85, fbxc-19, fbxc-23, fbxc-52, fce-2, fib-1, figl-1, fil-2, fip-5, fipp-1, fipr-17, fipr-21, fipr-22,
fipr-23, fkb-1, fkb-3, fkb-4, fkb-5, fkb-6, fkh-7, flap-1, fln-2, flp-23, fmo-5, frg-1, frm-2, ftn-1, ftt-2, fubl-2, fubl-3, fum-1, fust-1, gad-1, gakh-1, gap-2, gap-3, gba-3, gbf-1,
gbh-2, gcc-1, gcn-1, gcn-2, gcy-31, gcy-33, gcy-35, gdh-1, gei-6, gei-8, gex-3, gfi-3, git-1, gld-2, glit-1, glo-4, glr-6, gly-12, gly-20, gly-5, gly-6, gly-9, gmeb-1, gmn-1, gmps-1,
gna-1, gob-1, gon-4, gpa-12, gpap-1, gpd-2, gpr-2, gpx-5, grd-3, grd-5, grd-6, grdn-1, grh-1, grk-1, grld-1, grp-1, grsp-2, grsp-3, grsp-4, gsp-2, gst-12, gst-20, gst-27, gst-42, gst-43,
gst-7, gst-8, gst-9, gstk-1, gtbp-1, gtsf-1, gut-2, hach-1, haf-3, hal-3, har-1, hat-1, hcp-1, hcp-3, hcp-6, hda-1, hda-11, hda-6, hel-1, hex-3, hgap-1, hgo-1, hil-2, hil-3, hil-5,
hil-7, hinf-1, hir-1, his-1, his-2, his-24, his-3, his-35, his-4, his-40, his-41, his-48, his-71, hlh-11, hlh-19, hlh-30, hmbx-1, hmg-1.2, hmg-11, hmg-20, hmg-4, hmg-6, hmgr-1, hmgs-1, hmp-1,
hop-1, hphd-1, hpo-10, hpo-18, hpo-2, hpo-29, hpo-9, hpr-17, hpr-9, hrde-4, hrpa-1, hrpf-2, hrpk-1, hrpu-1, hrpu-2, hsb-1, hsp-1, hsp-110, hsp-25, hsp-3, hsp-43, hsp-6, hsp-60, hsp-90, hsr-9,
hst-2, hst-6, htz-1, hxk-2, hxk-3, hyl-2, hyls-1, icd-1, icd-2, icp-1, idh-1, idh-2, idhb-1, idhg-1, ifa-1, ifbp-1, ife-2, ifet-1, iff-1, iff-2, ift-43, ify-1, igcm-3, igdb-1, igdb-2,
ikke-1, ile-2, ilkp-1, ilys-3, ima-1, ima-2, imb-1, imb-3, immp-1, immt-1, imp-2, imp-3, impt-1, inf-1, ins-39, ints-1, ints-11, ints-2, ints-4, ints-5, ints-8, ints-9, inx-12, inx-13, inx-5,
ipla-2, ipla-6, ippk-1, irld-6, islo-1, isp-1, isw-1, isy-1, itr-1, ivns-1, jhdm-1, jmjc-1, jmjd-4, jtr-1, jud-4, jun-1, kbp-3, kbp-4, kbp-5, kel-3, kel-8, kgb-1, kin-1, kin-10, kin-14,
kin-20, kin-29, klc-1, kle-2, klf-1, klf-3, klp-18, knl-1, knl-2, knl-3, krr-1, kup-1, kvs-3, kynu-1, lact-5, larp-1, larp-5, lbp-4, lbp-9, lec-4, lem-3, lem-4, let-526, let-607, let-630,
let-70, let-721, let-858, let-99, lev-9, lgc-21, lgc-25, lgg-1, lgg-2, lgg-3, lgl-1, lig-1, lig-4, lim-8, lin-13, lin-14, lin-15B, lin-22, lin-23, lin-28, lin-29, lin-35, lin-36, lin-38, lin-40,
lin-42, lin-45, lin-46, lin-49, lin-5, lin-53, lin-54, lin-61, lin-66, lin-7, lin-9, lips-10, lips-3, lir-2, lis-1, lit-1, lmd-2, lmtr-3, lnp-1, lpd-2, lpd-6, lpd-7, lpd-9, lpr-4, lpr-5,
lpr-6, lrk-1, lron-10, lron-8, lsm-1, lsm-5, lsm-6, lsm-7, lst-1, lst-4, lst-5, lst-6, lsy-13, lsy-2, ltd-1, maa-1, mab-10, mab-20, mab-7, madf-11, madf-2, mafr-1, mai-2, mak-2, malt-1,
manf-1, mans-1, mans-3, maph-1.1, marb-1, mask-1, mat-1, math-33, mau-2, mbf-1, mbk-1, mboa-2, mboa-7, mca-2, mce-1, mcm-10, mcm-2, mcm-3, mcm-4, mcm-5, mcm-6, mcm-7, mcrs-1, mcu-1, mdf-1,
mdf-2, mdh-1, mdh-2, mdl-1, mdt-1.2, mdt-18, mdt-19, mdt-22, mdt-26, mdt-6, mec-17, mek-5, mekk-3, mel-26, mel-46, memb-1, mes-2, mes-3, mes-6, met-1, metl-1, metr-1, mev-1, mex-1, mff-2,
mgat2, mib-1, mics-1, micu-1, mif-3, mif-4, mig-15, mig-22, mig-38, mig-5, misc-1, mix-1, miz-1, mlt-7, mma-1, mmcm-1, mnk-1, moag-4, mog-3, mog-4, mom-1, mpdu-1, mpk-2, mppb-1, mpst-7,
mpz-5, mrck-1, mre-11, mrg-1, mrp-2, mrpl-1, mrpl-12, mrpl-15, mrpl-17, mrpl-18, mrpl-19, mrpl-23, mrpl-28, mrpl-37, mrpl-40, mrpl-45, mrpl-47, mrpl-49, mrpl-55, mrps-16, mrps-17, mrps-18B, mrps-24, mrps-25, mrps-28,
mrps-35, mrps-7, mrs-2, mrt-2, mtcu-2, mtm-3, mtm-5, mtss-1, mtx-1, mus-101, mut-15, mut-16, mvk-1, myrf-1, myrf-2, nac-1, nap-1, nas-10, nas-13, nas-23, nas-29, nas-30, nas-36, nas-38, nas-4,
nasp-2, natc-1, nath-10, nbet-1, ncbp-1, ncl-1, ndc-80, ndk-1, nduf-2.2, nduf-7, ndx-6, nep-26, nfi-1, nfm-1, nfx-1, nfya-1, nfyc-1, nhl-2, nhr-101, nhr-104, nhr-105, nhr-116, nhr-119, nhr-132, nhr-135,
nhr-141, nhr-142, nhr-152, nhr-155, nhr-156, nhr-168, nhr-175, nhr-177, nhr-178, nhr-19, nhr-201, nhr-21, nhr-228, nhr-237, nhr-25, nhr-255, nhr-256, nhr-258, nhr-28, nhr-31, nhr-32, nhr-35, nhr-40, nhr-44, nhr-46,
nhr-47, nhr-48, nhr-49, nhr-50, nhr-57, nhr-58, nhr-60, nhr-65, nhr-68, nhr-78, nhr-80, nhr-85, nhr-87, nhr-88, nhr-90, nhr-91, nhr-94, nhr-97, nhx-5, nifk-1, nipi-3, nlp-24, nlp-27, nlp-29, nlp-31,
nlp-34, nmad-1, nmat-2, nmt-1, nog-1, nol-10, nol-56, nol-58, nola-3, nos-3, npp-10, npp-12, npp-13, npp-14, npp-15, npp-18, npp-19, npp-20, npp-21, npp-22, npp-3, npp-6, npp-7, npp-8, npp-9,
nra-2, nra-3, nrd-1, nrde-2, nrde-3, nrde-4, nrfl-1, nsf-1, nspa-5, nspc-17, nspe-5, nspe-8, nstp-10, ntl-11, ntl-2.1, ntl-2.2, nuaf-1, nucb-1, nuo-1, nuo-2, nurf-1, nxt-1, oac-40, oac-46, oac-51,
oatr-1, obr-4, oga-1, ogt-1, ora-1, orc-1, orc-3, orc-5, osgl-1, osta-3, ostd-1, otub-2, pab-1, pabp-2, pac-1, pafo-1, pah-1, pak-2, pals-22, pals-31, pan-1, panl-3, par-2, par-3, par-5,
pas-3, pas-4, pas-5, pas-7, pash-1, pat-12, patr-1, pbrm-1, pbs-1, pbs-2, pbs-3, pbs-7, pcaf-1, pcbd-1, pcca-1, pcf-11, pch-2, pck-2, pcmd-1, pcn-1, pde-12, pde-2, pdhk-2, pdi-1, pdi-2,
pdi-3, pdi-6, pdp-1, pdr-1, peb-1, pept-2, perm-3, pes-5, pes-9, pfd-1, pfd-3, pfd-5, pfd-6, pgam-5, pgph-3, phb-1, phb-2, phf-14, phf-34, phip-1, phm-2, pid-3, pie-1, pifk-1B, pig-1,
piga-1, pigb-1, pigm-1, piit-1, piki-1, pinn-1, pisy-1, pix-1, pkc-3, pkg-2, pld-1, plin-1, plk-2, plp-2, plpp-1.3, plrg-1, pmk-2, pmp-2, pms-2, pmt-1, pmt-2, pod-2, pola-1, pole-1, polh-1,
ppfr-1, ppgn-1, pph-4.1, ppk-3, ppm-1.A, ppm-2, pptr-2, pqbp-1.1, pqn-20, pqn-21, pqn-27, pqn-41, pqn-51, pqn-59, pqn-70, pqn-71, pqn-72, pqn-80, pqn-87, praf-3, prcc-1, prdx-2, pri-1, pri-2, prmn-1,
prmt-1, pro-1, pro-3, prp-19, prp-31, prp-8, prpf-4, prx-1, prx-19, psd-1, psf-1, ptp-1, ptps-1, ptr-11, ptr-12, ptr-14, ptr-2, ptr-6, ptrn-1, puf-12, puf-9, pus-1, qua-1, rab-11.1, rab-14,
rab-18, rab-30, rab-5, rab-7, rack-1, rad-23, rad-51, rad-54.L, rad-54.L2, rae-1, ragc-1, ran-1, ran-3, ran-4, ran-5, rbc-2, rbd-1, rbg-1, rbg-2, rbg-3, rbm-25, rbm-26, rbm-3.1, rbm-3.2, rbm-39,
rbm-5, rbm-7, rbmx-2, rbx-1, rbx-2, rcor-1, rde-10, rde-2, rde-3, rde-4, rde-8, reps-1, rfc-4, rfip-1, rfp-1, rft-2, rga-1, rga-4, rga-8, rgr-1, rgs-5, rheb-1, rhy-1, rib-2, ribo-1,
ril-1, rilp-1, riok-2, riok-3, rme-1, rme-4, rnf-1, rnf-121, rnh-1.0, rnh-2, rnp-6, rnr-1, rocf-1, rom-4, romo-1, rpa-2, rpac-19, rpb-10, rpb-11, rpb-12, rpb-3, rpb-7, rpl-10a, rpl-10L, rpl-11.2,
rpl-12, rpl-13, rpl-14, rpl-15, rpl-17, rpl-18, rpl-18A, rpl-19, rpl-21, rpl-22, rpl-23, rpl-23A.2, rpl-24, rpl-26, rpl-28, rpl-29, rpl-3, rpl-30, rpl-31, rpl-32, rpl-35, rpl-35A, rpl-36, rpl-36A, rpl-37A,
rpl-38, rpl-39, rpl-4, rpl-41.2, rpl-5, rpl-6, rpl-7, rpl-7A, rpl-8, rpl-9, rplp-0, rpn-1, rpn-11, rpn-12, rpn-13, rpn-2, rpn-3, rpn-5, rpn-9, rpoa-1, rps-10, rps-11, rps-12, rps-13, rps-14,
rps-15, rps-15A, rps-17, rps-18, rps-19, rps-20, rps-21, rps-23, rps-24, rps-26, rps-27, rps-27A, rps-28, rps-29, rps-3, rps-3A, rps-4, rps-5, rps-6, rps-8, rps-9, rpsa-1, rpt-1, rpt-2, rpt-3,
rpt-4, rrf-3, rrsr-1, rsa-1, rsa-2, rsd-3, rsl-24D1, rsp-1, rsp-2, rsp-3, rsp-5, rsp-6, rsp-7, rsp-8, rsr-1, rsu-1, rtcb-1, ruvb-1, ruvb-2, san-1, sao-1, sar-1, sas-4, sas-5, sas-6,
sax-1, sax-2, sax-7, scav-2, scc-1, scc-2, scd-1, sco-1, scpl-3, scyl-1, sdc-1, sdc-2, sdha-1, sdhd-1, sdz-1, sdz-35, sec-12, sec-15, sec-16A.1, sec-16A.2, sec-22, sec-24.1, sec-3, sec-31, sec-61.A,
sec-61.B, sec-61.G, seip-1, sel-10, sel-2, sel-5, selt-1.1, sem-2, sem-5, serp-1.1, set-10, set-16, set-2, set-21, set-26, set-4, sftb-1, sftd-3, sfxn-1.5, sgt-1, shc-1, simr-1, sin-3, sip-1, sir-2.1,
sir-2.2, ska-1, ska-3, skn-1, skpo-2, skpo-3, skr-21, slc-25A37, slc-25A42, slc-36.5, slc-46A, slcr-46.3, sld-2, slrp-1, sly-1, sma-10, sma-2, sma-9, smc-3, smc-4, smc-5, smc-6, smcl-1, smcr-8, smg-1,
smg-8, smgl-1, smgl-2, smk-1, smo-1, smp-1, smr-1, sms-2, sms-3, smu-1, smu-2, snap-1, snb-1, snf-12, snfc-5, snpc-3.4, snr-1, snr-2, snr-3, snr-4, snrp-40.1, snt-2, snu-66, snx-1, snx-13,
snx-3, soc-2, sod-2, sod-4, somi-1, sop-2, sop-3, sor-3, spas-1, spat-1, spat-2, spat-3, spc-1, spcs-2, spd-1, spd-5, spe-39, spe-46, spe-48, spe-9, spg-7, spk-1, spl-2, spn-4, spr-1,
spr-2, sptf-1, sptf-3, sptl-3, sqd-1, sqrd-1, sqt-2, sqv-3, sqv-6, srap-1, srh-16, srh-17, srh-18, srh-2, srh-46, srh-76, srh-89, srh-99, sri-5, srlf-36, srp-7, SRP54, srpa-68, srr-10, srt-18,
sru-35, srv-7, srw-145, srx-21, srz-97, ssb-1, ssup-72, sta-2, stau-1, sti-1, sto-4, str-176, suca-1, sucl-1, suco-1, suf-1, suox-1, sup-17, sup-35, supr-1, sur-2, swp-1, sws-1, swsn-2.2, swsn-3,
swsn-6, swt-4, swt-5, syf-1, syf-2, sym-1, sym-2, sym-3, sym-4, symk-1, sys-1, syx-18, syx-5, szy-20, taap-1, taf-10, taf-11.1, taf-11.3, taf-12, taf-3, taf-4, tag-123, tag-124, tag-280, tag-281,
tag-322, tag-325, tag-340, tag-342, tag-353, tag-65, tag-77, tank-1, tap-1, tasp-1, tatn-1, tba-2, tba-4, tbb-1, tbc-11, tbc-14, tbc-2, tbcc-1, tbcd-1, tbg-1, tcer-1, tctn-1, tdo-2, teg-1, tent-5,
tep-1, tfg-1, tftc-1, tgn-38, thoc-5, thoc-7, tiar-1, tiar-2, tim-1, timm-17B.1, timm-23, tin-13, tin-9.1, tin-9.2, tipn-1, tir-1, tlk-1, tlp-1, tmbi-4, tmed-10, tmem-107, tmem-131, tofu-1, tofu-6, toh-1,
tom-1, tomm-20, top-2, tos-1, tost-1, tpa-1, tra-4, trap-1, trap-2, trap-3, trap-4, tre-1, trm-1, trm-2A, trpp-9, trr-1, try-4, try-5, tsn-1, tsp-15, tsp-21, ttb-1, ttc-17, ttc-36, ttc-4,
ttc-7, tth-1, ttll-5, ttr-15, ttr-18, ttr-2, ttr-3, ttr-59, tub-2, tufm-1, tufm-2, twf-2, twk-13, twk-22, twk-5, txbp-3, txdc-12.1, txdc-12.2, txdc-9, txt-5, tyr-4, uba-1, uba-2, ubc-12, ubc-25,
ubc-3, ubc-6, ubc-7, ubc-9, ubh-4, ubl-5, ubq-1, ubq-2, ubql-1, ubr-4, ubr-5, ubxn-1, ubxn-2, ubxn-3, ubxn-6, ucr-1, ucr-2.1, ucr-2.2, uev-1, ufbp-1, ufd-2, ufd-3, uggt-1, ugt-11, ugt-12,
ugt-13, ugt-20, ugt-58, ugt-63, ugt-9, ugtp-1, ulp-2, umps-1, unc-108, unc-112, unc-115, unc-119, unc-14, unc-16, unc-23, unc-40, unc-45, unc-73, unc-76, unc-84, unc-85, uri-1, urm-1, usp-14, usp-3,
usp-39, usp-46, usp-48, utp-20, vab-10, vab-19, vamp-7, vbh-1, vdac-1, vem-1, vgln-1, vha-1, vha-12, vha-13, vha-14, vha-15, vha-16, vha-8, vha-9, vhp-1, vig-1, vnut-1, vpr-1, vps-2, vps-24,
vps-25, vps-28, vps-32.1, vps-33.1, vps-35, vps-37, vps-4, vps-51, vps-60, vwa-8, W01C8.5, wah-1, wapl-1, wdr-23, wdr-46, wdr-48, wdr-5.3, wee-1.3, wht-3, wht-7, wip-1, wrb-1, wrm-1, wrt-3, wts-1,
wve-1, wwp-1, xbp-1, xbx-6, xnd-1, xnp-1, xpa-1, xpo-3, Y74C10AM.1, yap-1, ymel-1, zak-1, zen-4, zfp-1, zfp-3, zip-1, zip-2, zip-4, zip-9, zipt-9, zmp-6, zoo-1, ztf-27, ztf-7, ztf-9,
zwl-1, zyg-11, zyg-8
